# transforming growth factor beta receptor binding

Organism: Gallus gallus
Source: Gene Ontology annotations
Aspect: molecular function
Evidence codes: IBA biological aspect of ancestor; IEA electronic annotation; ISA sequence alignment; ISS sequence or structural similarity

Binding to a transforming growth factor beta receptor.

Genes annotated directly (2):
- AMH (anti-Mullerian hormone): enables, IBA
- TGFB2 (transforming growth factor beta 2): enables, IEA; ISS; ISA PMID:10401723

Genes annotated directly: enables, IEA (5):
LEFTY1, RASL11B, TGFB1, TGFB3, TGFBRAP1

Further genes annotated to more specific terms (4):
- FERMT2 (fermitin family member 2)
- SMAD6 (SMAD family member 6)
- TGFBR2 (transforming growth factor beta receptor 2)
- TGFBR2L (transforming growth factor beta receptor 2 like)

Identifier: GO:0005160
Synonyms: TGF-beta receptor binding; TGFbeta receptor binding
Parent terms: is a cytokine receptor binding
Child terms with annotated genes: type II transforming growth factor beta receptor binding (3); type I transforming growth factor beta receptor binding (5); type III transforming growth factor beta receptor binding (3)
